# hexaprenyldihydroxybenzoate methyltransferase activity (GO:0004395)

Organism: Homo sapiens
Source: miEAA, GO Annotations indirect mature

microRNAs (3):
hsa-miR-16-5p, hsa-miR-192-5p, hsa-miR-215-5p
